HSP90-CDC37 chaperone complex
Homo sapiens, miEAA, miRPathDB GO Cellular component mature

microRNAs (2):
hsa-miR-193b-3p hsa-miR-615-3p
